PMC9974104-jci-133-159940-s017.xlsx-GT3-INCP-GATA3 Co-up-Gene ID
Homo sapiens, Enrichr library Rummagene signatures

Study: PMC9974104
Set type: gene sets mined from supplementary tables of open-access papers
Resource: https://rummagene.com/

Labelled up (626):
A4GALT, AARS1, ABHD1, ACKR3, ACSL4, ACSM3, ACVR2B, ADAMTS19, ADCY1, ADCY9, AFAP1L2, AFF3, AGPAT1, AKAP12, AKR1A1, ALDH1L2, ALDH6A1, ALDOC, ALKBH5, ALOX15, AMFR, AMMECR1L, ANKRD39, ANKRD40, AP4M1,
APOA1, APOBEC3B, APOBEC3D, APOBEC3F, APOBEC3G, APOBEC3H, APOC3, APOLD1, ARFGEF3, ARHGAP32, ARHGEF26, ARHGEF39, ARL11, ARMC3, ASCL1, ATP6V1E2, AURKB, B3GALT4, B3GALT5, B3GALT9, BAG2, BCKDK, BCS1L, BDH2, BICRAL,
BOK, BPGM, BRIP1, BRME1, BST2, BTBD2, BTG1, BZW2, C1R, C1RL, C2CD5, C5AR2, CAB39L, CABLES2, CAD, CALD1, CALHM2, CAPG, CARM1, CASP7, CBY2, CCDC121, CCDC157, CCDC170, CCDC28B,
CCDC34, CCDC71, CCDC87, CCDC88A, CD109, CDC45, CDC7, CDCA7, CDCA7L, CDK2, CEBPG, CENPI, CENPP, CENPS, CENPS-CORT, CEP120, CFAP119, CFAP36, CFAP53, CGAS, CHAC1, CHAF1B, CHGA, CHPT1, CHSY1,
CMTM7, CNIH2, CNTRL, COA3, COCH, COLEC12, COX20, CPT2, CRACD, CREB3L1, CRISPLD2, CRLF3, CRY1, CSRP2, CSTA, CTSC, CTSD, CTXN1, CXCR4, CYP24A1, CYP4F11, CYP4F12, CYP4F2, DCLK1, DCPH1,
DDB2, DENND4B, DHFR, DHFR2, DISC1, DLGAP3, DMWD, DNA2, DNAAF5, DNAAF8, DNAL1, DNAL4, DNALI1, DPCD, DRC10, DRC12, DRC3, DRC9, DRD1, DSCAM, DSE, DTL, E2F1, E2F7, EFCAB6,
EFNA2, EFS, EGR3, EHHADH, ELOVL2, ELOVL5, ELP2, EMC6, EME1, ENTREP3, ESR1, EVA1B, EVL, EXOSC7, EXTL2, FABP6, FADS1, FAM174B, FAM178B, FAM216A, FAM221A, FAM222B, FAM227A, FAM229B, FAM3B,
FAM81A, FANCG, FBXO15, FBXO16, FBXO36, FBXW9, FCGR2A, FCGR2B, FCGR2C, FCMR, FDFT1, FEM1A, FGF12, FHL2, FKBP1B, FKBP7, FOXM1, FOXRED2, FSD1, FZD9, G3BP2, GAB2, GAB4, GAREM2, GATA4,
GCOM1, GDF11, GDF15, GDI1, GLA, GNAO1, GNAZ, GPAT4, GPC2, GPC4, GPR156, GPR19, GPR37L1, GPR45, GPR68, GPR87, GPRIN3, GPX3, GPX8, GREB1, H2AX, H2BC11, HAAO, HARS2, HAS3,
HCAR1, HCAR2, HCAR3, HELQ, HES6, HHEX, HIVEP3, HK2, HLA-DMA, HMGB2, HMOX1, HNRNPUL1, HOGA1, HPDL, HPSE, HS6ST1, HSD17B6, HSH2D, HSPBAP1, HTR1D, ICAM1, IER3, IFI35, IFI44L, IFNLR1,
IFT172, IFT22, IFT57, IFT81, IGFBP4, IGSF5, IKZF3, IL19, IL1RN, IL20, IL24, INHBE, IQCH, IQCK, IRS2, IRX3, ISG20L2, ISL2, ITGA2, ITGA2B, ITGB5, ITPK1, ITPKA, ITPRID1, JPH1,
JPH2, KCNH1, KCNJ8, KCNK1, KCNQ5, KCTD13, KIAA0040, KIAA0825, KIF17, KIF9, KIFC1, KITLG, KLB, KLF11, LAMC3, LBHD1, LCP1, LDLRAD3, LEF1, LGMN, LHX2, LHX6, LMX1B, LOXL1, LOXL3,
LPAR5, LRFN2, LRFN3, LRG1, LRIG1, LRP2, LRRC10B, LRRC20, LRRC46, LRRC49, LRRC61, LRRIQ1, LRRK1, LSM2, LZTFL1, MAG, MAPK4, MARVELD1, MAT1A, MCM2, MCM7, MDH1B, MDK, MED30, MEIOC,
MGP, MLST8, MLX, MNS1, MORN2, MPI, MPPED2, MPZL2, MREG, MRTFB, MT1X, MT2A, MTRFR, MYB, MYO16, MYO7A, MYOF, MYZAP, NADK, NASP, NAT10, NAV2, NDUFAF3, NEK5, NEMP2,
NETO2, NEURL1, NEURL1B, NFE2L3, NFKBIZ, NGEF, NHLRC1, NKAIN1, NMB, NNT, NOS1AP, NPEPPS, NPNT, NPR3, NPY1R, NR2F2, NR5A2, NREP, NRM, NRXN2, NRXN3, NT5DC3, NUDCD3, NUDT21, NUP210,
NXPH3, ODAD4, OLFML2A, ORAI2, OSCP1, OSR2, OXSR1, P2RX7, PABIR3, PACRGL, PALLD, PCDH19, PCDHA6, PCDHA7, PCDHA8, PCDHA9, PCDHB10, PCDHB13, PCDHB14, PCDHB16, PCDHB4, PCDHB8, PCDHB9, PCID2, PCK1,
PCK2, PCNX4, PCSK9, PDE6A, PDXP, PDZK1, PDZK1P1, PFAS, PGF, PGR, PHC1, PHETA2, PHF2, PHLDA1, PIERCE2, PIGQ, PIM1, PISD, PLA2G4F, PLAAT3, PLAC1, PLAUR, PLEKHB1, PLIN5, PLOD2,
PLTP, PMS1, POLR2M, PPIL6, PPP1R26, PPP1R3B, PRELID2, PRKX, PRKY, PRLR, PROCR, PRSS23, PSMC3IP, PSMD11, PTAFR, PTGER2, PTGR3, PXDC1, PYCR2, PYCR3, QTRT2, RAB11FIP4, RAB30, RAB36, RAB37,
RAB40A, RAB40AL, RAB40B, RABL2A, RABL2B, RAD54L, RAD9B, RADIL, RASD1, RASSF2, RASSF8, RBBP4, RBM15B, RBM24, RDM1, RERG, RERGL, RGMA, RGS22, RHBDD1, RHOBTB1, RHOU, RIBC1, RIBC2, RIIAD1,
RMC1, RMND1, RNF152, RNF157, RNF43, RPA2, RPAIN, RTL8A, RTL8B, RTL8C, RTTN, RUVBL1, SACS, SAMD15, SCIN, SCN4A, SDK2, SEC24D, SEMA4C, SEPTIN2, SEPTIN3, SFXN2, SGCG, SGK1, SGMS1,
SH3BP5, SHMT1, SHMT2, SIAH2, SIPA1L2, SKP2, SLAIN1, SLC15A2, SLC16A1, SLC16A14, SLC16A4, SLC24A3, SLC25A11, SLC25A43, SLC25A45, SLC26A2, SLC2A1, SLC30A2, SLC35A4, SLC35D4, SLC39A6, SLC4A10, SLC52A1, SLC52A2, SLC5A8,
SLC6A20, SLC7A2, SLC9A1, SLF1, SMAGP, SMC1B, SMOX, SNCAIP, SND1, SNX10, SOCS2, SOWAHA, SOX3, SOX4, SOX9, SP140, SP140L, SPA17, SPATA2, SPEF1, SQOR, SSC4D, STC1, STK40, STMND1,
STRA6, STXBP1, SULT2B1, SUSD3, SYCE2, SYNPO2, SYT1, SYT12, SYT8, SYTL4, TACO1, TBC1D14, TBL1X, TBL1Y, TC2N, TCTN1, TCTN2, TESK2, TET2, TEX14, TFF1, TFR2, TGM2, THSD4, THTPA,
TLCD1, TLCD3B, TLNRD1, TM4SF1, TMEM109, TMEM154, TMEM176B, TMEM216, TMEM250, TNFAIP1, TNRC6A, TOX2, TPBG, TPD52L1, TPGS2, TPPP3, TPST1, TRIM69, TRMT11, TRPV4, TSC22D2, TSNAXIP1, TSPAN5, TTC28, TUBA1A,
TUBB2B, UBE2T, UBXN11, UGT1A6, UNG, USP31, VASH2, VOPP1, VPS37A, WDCP, WDR47, WDR5B, WIPF1, WRAP53, XK, ZBTB46, ZBTB8B, ZHX2, ZMYND10, ZNF512, ZNF541, ZNF703, ZNHIT2, ZNRF1, ZNRF2,
ZYG11A
